Organism: Homo sapiens
Source: Harmonizome dataset HMDB Metabolites of Enzymes
Set type: metabolite
Association: protein-metabolite associations by manual literature curation
Measurement: association by literature curation

Genes (34):
- MOGAT2 (monoacylglycerol O-acyltransferase 2)
- MGLL (monoglyceride lipase)
- DGAT1 (diacylglycerol O-acyltransferase 1)
- LPL (lipoprotein lipase)
- APOA5 (apolipoprotein A5)
- CPT1B (carnitine palmitoyltransferase 1B)
- CEL (carboxyl ester lipase)
- PNLIP (pancreatic lipase)
- LIPC (lipase C, hepatic type)
- PNLIPRP1 (pancreatic lipase related protein 1)
- PNLIPRP2 (pancreatic lipase related protein 2 (gene/pseudogene))
- PNPLA4 (patatin like domain 4, phospholipase and triacylglycerol lipase)
- MOGAT3 (monoacylglycerol O-acyltransferase 3)
- APOE (apolipoprotein E)
- MTTP (microsomal triglyceride transfer protein)
- APOA1 (apolipoprotein A1)
- APOA4 (apolipoprotein A4)
- LIPE (lipase E, hormone sensitive type)
- CPT2 (carnitine palmitoyltransferase 2)
- CES1 (carboxylesterase 1)
- CETP (cholesteryl ester transfer protein)
- LIPA (lipase A, lysosomal acid type)
- P4HB (prolyl 4-hydroxylase subunit beta)
- CPT1A (carnitine palmitoyltransferase 1A)
- DGAT2 (diacylglycerol O-acyltransferase 2)
- SLC27A1 (solute carrier family 27 member 1)
- LIPF (lipase F, gastric type)
- APOB (apolipoprotein B)
- LIPG (lipase G, endothelial type)
- PLB1 (phospholipase B1)
- APOC3 (apolipoprotein C3)
- MOGAT1 (monoacylglycerol O-acyltransferase 1)
- CD36 (CD36 molecule (CD36 blood group))
- PNPLA3 (patatin like domain 3, 1-acylglycerol-3-phosphate O-acyltransferase)

Gene set: TG(20:3n6/14:1(9Z)/22:2(13Z,16Z))
Link: http://www.hmdb.ca/metabolites/HMDB53739
